Gene group: Rnase mrp complex (RNASEMRP)
Species: Drosophila melanogaster
Database: FlyBase gene groups
Identifier: FBgg0001676

Members (9):
- Rpp14b (Ribonuclease P/MRP subunit p14 b)
- RNaseMRP:RNA (Ribonuclease MRP RNA)
- Pop4 (POP4 ribonuclease P/MRP subunit)
- Rpp25 (Ribonuclease P/MRP subunit p25)
- Pop5 (POP5 ribonuclease P/MRP subunit)
- Rpp14a (Ribonuclease P/MRP subunit p14 a)
- Pop1 (POP1 ribonuclease P/MRP subunit)
- Rpp30 (RNaseP protein p30)
- Rpp20 (Ribonuclease P protein subunit p20)
